Organism: Gallus gallus
Source: Gene Ontology annotations
Aspect: biological process
Evidence codes: IBA biological aspect of ancestor; IEA electronic annotation

Genes annotated directly (4):
- A0A8V0ZHG0: involved in, IEA
- ARR3 (arrestin 3): involved in, IBA
- LOC107051449 (beta-arrestin-1): involved in, IBA; IEA
- SAG (S-antigen visual arrestin): involved in, IBA

GO term: G protein-coupled receptor internalization
The process that results in the uptake of a G protein-coupled receptor into an endocytic vesicle.
Identifier: GO:0002031
Synonyms: G-protein coupled receptor internalization
Parent terms: is a receptor internalization; part of desensitization of G protein-coupled receptor signaling pathway
